Organism: Homo sapiens
Source: SMPDB, Enrichment Map gene sets

Genes (23):
AK3, CAD, CANT1, CDA, CMPK2, CTPS1, DCTD, DHODH, DPYD, DPYS, DUT, GDA, ITPA, NME6, NT5C2, RRM2, RRM2B, TK1, TYMP, TYMS, UCKL1, UPB1, UPP2

Pathway: UMP Synthase Deficiency (Orotic Aciduria)
Identifier: SMP0000219
